Organism: Homo sapiens
Source: Enrichr library DSigDB
Set type: genes related to a drug: targets, kinase assay hits, perturbation signatures and literature links
Resource: http://tanlab.ucdenver.edu/DSigDB/DSigDBv1.0/

Genes (47):
NFE2L2, STK33, NPY1R, CASP9, AR, MAPK1, TNFSF10, NOD2, SMAD3, ATAD5, FANCD2, MAPK3, TDP1, ESR1, CDKN1B, PTBP1, CXCL8, IL1B, NPY2R, GMNN, CHEK1, NFKB1, NFKBIA, IDH1, CCNB1,
CHEK2, NOS3, KLF5, BIRC5, NR3C1, TOP2A, FANCI, APP, NOD1, ABCB1, CYCS, CASP3, CDKN1A, CCL2, STAT3, SLC6A3, CASP8, INS, CDK1, TOP2B, TP53, VCAM1

Set: Cardidigin CTD 00005822
